Organism: Homo sapiens
Source: Enrichr library Rummagene transcription factors
Set type: gene sets mined from supplementary tables of open-access papers
Resource: https://rummagene.com/

Genes (25):
TDP2 XPC XRCC4 TREX1 UBE2N XAB2 TREX2 TP53 XRCC3 XRCC5 UBE2A TOPBP1 WRN XRCC1 UBE2B XRCC2 TERT TERF2IP TINF2 TNKS2 UNG UBE2NL UBE2V2 TNKS XPA

Gene set: PMC4090730-bjc2014261x1.xls-Sheet1-TERF2 TERF2
Study: PMC4090730
